rno-miR-6215
Rattus norvegicus, miRDB v6.0

Method: targets predicted by MirTarget, scored from 50 to 100; a score above 80 is most likely real

Predicted targets, score 80 to 90 (15):
- Septin5 (septin 5)
- Tmem59l (transmembrane protein 59-like)
- Rasgrp1 (RAS guanyl releasing protein 1)
- Rnf151 (ring finger protein 151)
- Olfml3 (olfactomedin-like 3)
- Rnf103 (ring finger protein 103)
- Prkaa1 (protein kinase AMP-activated catalytic subunit alpha 1)
- Xpo4 (exportin 4)
- Plaur (plasminogen activator, urokinase receptor)
- Cldn1 (claudin 1)
- Plcl1 (phospholipase C-like 1)
- Lancl2 (LanC like glutathione S-transferase 2)
- Ube4a (ubiquitination factor E4A)
- Pgm2l1 (phosphoglucomutase 2-like 1)
- Brcc3 (BRCA1/BRCA2-containing complex subunit 3)

Predicted targets, score 90 to 100 (8):
- Taf2 (TATA-box binding protein associated factor 2)
- Tmem35a (transmembrane protein 35A)
- Alox12 (arachidonate 12-lipoxygenase, 12S type)
- Foxp3 (forkhead box P3)
- Cpsf6 (cleavage and polyadenylation specific factor 6)
- Plagl1 (PLAG1 like zinc finger 1)
- Sap30bp (SAP30 binding protein)
- Arcn1 (archain 1 coat protein complex I subunit delta)

Transcript models since retired from RefSeq, score 80 or more (1):
- NM_017350
